Gene list: Sebocytes
Species: Homo sapiens
Database: Enrichr library PanglaoDB Augmented 2021
Set type: marker genes of a cell type
Resource: https://panglaodb.se/

Genes (124):
- CALCA (calcitonin related polypeptide alpha)
- RBM47 (RNA binding motif protein 47)
- LRG1 (leucine rich alpha-2-glycoprotein 1)
- IL18 (interleukin 18)
- C19orf33 (chromosome 19 open reading frame 33)
- TACSTD2 (tumor associated calcium signal transducer 2)
- LCN2 (lipocalin 2)
- PRRG4 (proline rich and Gla domain 4)
- SECTM1 (secreted and transmembrane 1)
- C1orf116 (chromosome 1 open reading frame 116)
- KRT6A (keratin 6A)
- SPINT1 (serine peptidase inhibitor, Kunitz type 1)
- KLF4 (KLF transcription factor 4)
- TMEM45B (transmembrane protein 45B)
- LGALS3 (galectin 3)
- LLGL2 (LLGL scribble cell polarity complex component 2)
- ST14 (ST14 transmembrane serine protease matriptase)
- VDR (vitamin D receptor)
- CXCL16 (C-X-C motif chemokine ligand 16)
- ANKRD22 (ankyrin repeat domain 22)
- ST6GALNAC2 (ST6 N-acetylgalactosaminide alpha-2,6-sialyltransferase 2)
- ANGPTL4 (angiopoietin like 4)
- CLDN23 (claudin 23)
- TCN1 (transcobalamin 1)
- AGR2 (anterior gradient 2, protein disulphide isomerase family member)
- VAMP8 (vesicle associated membrane protein 8)
- CEBPA (CCAAT enhancer binding protein alpha)
- FAM3D (FAM3 metabolism regulating signaling molecule D)
- BCL3 (BCL3 transcription coactivator)
- LTBR (lymphotoxin beta receptor)
- PDZK1IP1 (PDZK1 interacting protein 1)
- CXCL1 (C-X-C motif chemokine ligand 1)
- PLEK2 (pleckstrin 2)
- HRH1 (histamine receptor H1)
- LY6D (lymphocyte antigen 6 family member D)
- TGFA (transforming growth factor alpha)
- CRB3 (crumbs cell polarity complex component 3)
- S100A7 (S100 calcium binding protein A7)
- SERPINB5 (serpin family B member 5)
- P2RY2 (purinergic receptor P2Y2)
- ADIPOR1 (adiponectin receptor 1)
- EVPL (envoplakin)
- IHH (Indian hedgehog signaling molecule)
- CEACAM6 (CEA cell adhesion molecule 6)
- CEBPB (CCAAT enhancer binding protein beta)
- FGFBP1 (fibroblast growth factor binding protein 1)
- LAD1 (ladinin 1)
- RAB20 (RAB20, member RAS oncogene family)
- LAMB3 (laminin subunit beta 3)
- PI3 (peptidase inhibitor 3)
- PLEKHG6 (pleckstrin homology and RhoGEF domain containing G6)
- F11R (F11 receptor)
- S100A14 (S100 calcium binding protein A14)
- SRD5A2 (steroid 5 alpha-reductase 2)
- SERPINA1 (serpin family A member 1)
- CEBPD (CCAAT enhancer binding protein delta)
- GJB3 (gap junction protein beta 3)
- FFAR3 (free fatty acid receptor 3)
- PTGER2 (prostaglandin E receptor 2)
- COL17A1 (collagen type XVII alpha 1 chain)
- GJB2 (gap junction protein beta 2)
- SLPI (secretory leukocyte peptidase inhibitor)
- F2RL1 (F2R like trypsin receptor 1)
- CNR2 (cannabinoid receptor 2)
- MPZL2 (myelin protein zero like 2)
- SSH3 (slingshot protein phosphatase 3)
- IRF6 (interferon regulatory factor 6)
- CDH1 (cadherin 1)
- FBP1 (fructose-bisphosphatase 1)
- AQP3 (aquaporin 3 (Gill blood group))
- BICDL2 (BICD family like cargo adaptor 2)
- AP1M2 (adaptor related protein complex 1 subunit mu 2)
- LYPD3 (LY6/PLAUR domain containing 3)
- HCAR2 (hydroxycarboxylic acid receptor 2)
- KRT7 (keratin 7)
- ZMYND15 (zinc finger MYND-type containing 15)
- HCAR3 (hydroxycarboxylic acid receptor 3)
- EHF (ETS homologous factor)
- LTA4H (leukotriene A4 hydrolase)
- MUC1 (mucin 1, cell surface associated)
- MAPK13 (mitogen-activated protein kinase 13)
- GALNT3 (polypeptide N-acetylgalactosaminyltransferase 3)
- CRH (corticotropin releasing hormone)
- OVOL1 (ovo like transcriptional repressor 1)
- ABCC3 (ATP binding cassette subfamily C member 3)
- RAB25 (RAB25, member RAS oncogene family)
- SDR16C5 (short chain dehydrogenase/reductase family 16C member 5)
- KLF5 (KLF transcription factor 5)
- CLDN7 (claudin 7)
- TRIM29 (tripartite motif containing 29)
- COXFA4L3 (cytochrome c oxidase associated subunit FA4L3)
- S100A9 (S100 calcium binding protein A9)
- CYP24A1 (cytochrome P450 family 24 subfamily A member 1)
- PRSS22 (serine protease 22)
- ZG16B (zymogen granule protein 16B)
- KRT23 (keratin 23)
- KRT16 (keratin 16)
- CAMP (cathelicidin antimicrobial peptide)
- EXO1 (exonuclease 1)
- CDA (cytidine deaminase)
- ELF3 (E74 like ETS transcription factor 3)
- CDC50B (cell division cycle 50 P4-ATPase accessory subunit B)
- RDH12 (retinol dehydrogenase 12)
- KRT5 (keratin 5)
- IL1R2 (interleukin 1 receptor type 2)
- TJP3 (tight junction protein 3)
- CRHR1 (corticotropin releasing hormone receptor 1)
- S100A11 (S100 calcium binding protein A11)
- ANXA3 (annexin A3)
- FFAR2 (free fatty acid receptor 2)
- SFN (stratifin)
- DEFB1 (defensin beta 1)
- LIPM (lipase family member M)
- TNFAIP2 (TNF alpha induced protein 2)
- B3GNT3 (UDP-GlcNAc:betaGal beta-1,3-N-acetylglucosaminyltransferase 3)
- CBLC (Cbl proto-oncogene C)
- CSTA (cystatin A)
- TBC1D2 (TBC1 domain family member 2)
- SCNN1A (sodium channel epithelial 1 subunit alpha)
- S100P (S100 calcium binding protein P)
- IL1RN (interleukin 1 receptor antagonist)
- GJB4 (gap junction protein beta 4)
- CLDN4 (claudin 4)
- SPRR1B (small proline rich protein 1B)
